Relations of Homo sapiens VOPP1 in MSigDB transcription factor motif sets, through Pathway Commons

VOPP1 has its expression controlled by PAX4; SP1.